centronuclear myopathy 6 with fiber-type disproportion
Danio rerio, Alliance of Genome Resources disease annotations

An autosomal recessive centronuclear myopathy that is characterized by onset in infancy or early childhood of slowly progressive centronuclear myopathy that has material basis in homozygous or compound heterozygous mutation in the ZAK gene on 2q31.1.

Identifier: DOID:0111221
Synonyms: CNM6
Parent terms: is a autosomal recessive centronuclear myopathy
Evidence codes: IEA electronic annotation

Associated genes (1):
- map3k20a (mitogen-activated protein kinase kinase kinase 20a): implicated via orthology, IEA based on MAP3K20 (Hsa)
